Cell type: megakaryocyte-erythroid-mast cell progenitor (MEMP), bonemarrow pelvis
Species: Homo sapiens
Database: Human Reference Atlas ASCT+B tables
Located in: Bone marrow
Organ: bonemarrow pelvis
References: DOI: 10.1038/ni.1889

Gene markers (8):
- CD34 (CD34 molecule)
- CTNNBL1 (catenin beta like 1)
- GATA1 (GATA binding protein 1)
- GATA2 (GATA binding protein 2)
- IL1B (interleukin 1 beta)
- PRSS57 (serine protease 57)
- SPINK2 (serine peptidase inhibitor Kazal type 2)
- TESPA1 (thymocyte expressed, positive selection associated 1)

Protein markers (9):
- CD34+
- CD38+
- CD3-
- CD123+
- CD14-
- CD135-
- CD45RA-
- CD16-
- CD56+
